Levorphanol
Homo sapiens, Enrichr library IDG Drug Targets 2022

Set type: protein targets of a drug or compound
Resource: https://drugcentral.org/

Genes (16):
GRIN3A, SCN3A, SLC22A1, OPRK1, GRIN1, SCN1A, GRIN2D, OPRM1, SIGMAR1, GRIN2A, GRIN2C, SCN2A, GRIN2B, ACHE, OPRD1, GRIN3B
